Disease: Hermansky-Pudlak syndrome 5
Species: Rattus norvegicus
Database: Alliance of Genome Resources disease annotations
Description: A Hermansky-Pudlak syndrome that has material basis in homozygous mutation in the HPS5 gene on chromosome 11p14.
Identifier: DOID:0060543
Synonyms: HPS5; HPS5-RELATED CONDITION; HPS5-RELATED DISORDERS
Parent terms: is a Hermansky-Pudlak syndrome
Evidence codes: IEA electronic annotation

Associated genes (1):
- Hps5 (HPS5, biogenesis of lysosomal organelles complex 2 subunit 2): implicated via orthology, IEA based on HPS5 (Hsa), Hps5 (Mmu)
